Gene set: Platelet storage pool deficiency
Species: Homo sapiens
Database: Enrichr library Rare Diseases AutoRIF ARCHS4 Predictions
Set type: genes associated with a disease
Resource: https://amp.pharm.mssm.edu/geneshot/

Genes (200):
TNFSF13, TMBIM1, STAT6, CCR5, GNS, PSAP, MYO9B, TNIP1, DRAM1, TNFRSF14, GRN, PICALM, STXBP2, PLEKHO2, SPI1, CHST11, ELF4, SQOR, TGFB1, PPP1R18, ITGAX, NCKAP1L, PLEK, IL10RA, TNFAIP2,
MAPKAPK2, TCIRG1, MOB3C, TRIM25, TICAM1, FTH1, HK3, CAPG, PILRA, CREG1, RAB32, EMILIN2, LITAF, DAPP1, LILRB1, NFKB1, LILRB3, EHBP1L1, STOM, ARAP1, NFKB2, GNAI2, EFHD2, ASAH1, FTL,
TLN1, LIMS1, AOAH, NCOA4, TMEM140, TLR2, TMEM127, FCER1G, LYN, FGR, NINJ1, CASP4, CTSZ, PRKCD, EHD1, RNF19B, WDR1, ABCD1, MPEG1, CTSA, LAMP1, ANO6, CAPZB, IFNGR2, IFI30,
FCGRT, AP5B1, ICAM1, MAN2B1, CLCN7, HCLS1, TAP1, TGOLN2, MSN, LHFPL2, ACSL1, ADORA2A, PACSIN2, CD68, OGFR, BCL3, GMIP, ZC3H12A, PIK3R5, APOBR, TLR8, RAB5C, PLEKHO1, ACP5, CSF1R,
CCRL2, SIGLEC1, CTSD, VASP, CD14, PLAUR, LILRB2, PPM1M, TYMP, CEBPB, IKBKG, ARHGEF2, RIN3, TOM1, IL13RA1, NADK, TYROBP, ANXA11, HLA-E, LILRB4, LRP10, PTAFR, MVP, LGALS9, MPP1,
CYBB, RAPGEF1, CTSS, NPL, LAP3, CTSL, TPP1, GM2A, ARRB2, LCP1, MAX, IGF2R, CTSH, SIRPA, C5AR1, GPSM3, ARPC1B, MGAT1, CD84, RPS6KA1, WIPF1, WDR81, MFSD1, CCR1, GPR84,
OAZ1, STK40, IL17RA, TBXAS1, SLC15A3, AQP9, ADGRE2, ARPC4, SLC43A2, HCK, PLEKHM2, ISY1-RAB43, STX11, FERMT3, TNFRSF1A, PTPRJ, CD4, PSTPIP2, NOD2, SH2B3, UNC93B1, SIGLEC9, LAPTM5, IRF5, NUCB1,
GBP2, HLA-A, CTSB, ELL, NCF2, C3AR1, RELB, THEMIS2, TLR4, HEXB, TSPAN33, TAGLN2, ARHGAP31, TNFRSF1B, PIK3AP1, CSF2RB, AMPD3, MAP2K3, TBC1D2B, SBNO2, RHOG, CXCL16, OSCAR, FURIN, ITGAM
